# Congenital hypothyroidism

Organism: Homo sapiens
Source: Human Protein Atlas

Genes (19):
IYD, DUOXA2, GLIS3, NKX2-1, FOXE1, PAX8, THRA, TBL1X, TSHR, IRS4, TSHB, DUOX2, SLC5A5, NKX2-5, TRHR, TG, KMT2D, IGSF1, TPO
